Set: TG(22:4(7Z,10Z,13Z,16Z)/20:4(5Z,8Z,11Z,14Z)/18:4(6Z,9Z,12Z,15Z))
Species: Homo sapiens
Database: Harmonizome dataset HMDB Metabolites of Enzymes
Link: http://www.hmdb.ca/metabolites/HMDB54814
Set type: metabolite
Association: protein-metabolite associations by manual literature curation
Measurement: association by literature curation

Genes (34):
- MOGAT2 (monoacylglycerol O-acyltransferase 2)
- CPT1B (carnitine palmitoyltransferase 1B)
- CES1 (carboxylesterase 1)
- LIPF (lipase F, gastric type)
- APOE (apolipoprotein E)
- P4HB (prolyl 4-hydroxylase subunit beta)
- CETP (cholesteryl ester transfer protein)
- MOGAT1 (monoacylglycerol O-acyltransferase 1)
- CEL (carboxyl ester lipase)
- PNLIPRP1 (pancreatic lipase related protein 1)
- SLC27A1 (solute carrier family 27 member 1)
- CPT1A (carnitine palmitoyltransferase 1A)
- APOA5 (apolipoprotein A5)
- APOC3 (apolipoprotein C3)
- APOA1 (apolipoprotein A1)
- PNPLA3 (patatin like domain 3, 1-acylglycerol-3-phosphate O-acyltransferase)
- MTTP (microsomal triglyceride transfer protein)
- DGAT2 (diacylglycerol O-acyltransferase 2)
- PNLIPRP2 (pancreatic lipase related protein 2 (gene/pseudogene))
- APOA4 (apolipoprotein A4)
- APOB (apolipoprotein B)
- LPL (lipoprotein lipase)
- MOGAT3 (monoacylglycerol O-acyltransferase 3)
- LIPA (lipase A, lysosomal acid type)
- MGLL (monoglyceride lipase)
- PNPLA4 (patatin like domain 4, phospholipase and triacylglycerol lipase)
- DGAT1 (diacylglycerol O-acyltransferase 1)
- LIPE (lipase E, hormone sensitive type)
- CPT2 (carnitine palmitoyltransferase 2)
- LIPG (lipase G, endothelial type)
- PNLIP (pancreatic lipase)
- PLB1 (phospholipase B1)
- CD36 (CD36 molecule (CD36 blood group))
- LIPC (lipase C, hepatic type)
